Organism: Homo sapiens
Source: Enrichr library Cancer Cell Line Encyclopedia
Set type: genes highly expressed in a cancer cell line relative to other lines
Resource: https://portals.broadinstitute.org/ccle/home

Genes (118):
PCDHB15 CHRNA1 ATP8B3 FAM90A1 KRTAP4-9 ESM1 PEX5 DCAF12L2 TPI1 KRTAP4-7 IPO8 KHDC1L KLRC3 XK KCNQ3 FBXO33 WNK1 ZNF384 GNGT2 LOC386758 AACSP1 LOC100652860 LOC100049716 RP1 DOCK9
ERC1 PGM5-AS1 ARHGAP20 LHFPL1 SFTA3 PCDHB13 PCDHB8 VSIG1 LRRC4B LOC100268168 ZNF582 TRHDE WFDC10B LOC152225 YIPF3 LRP6 COPS7A ZNF781 LOC100130111 KCNF1 ITFG2 LOC100129662 LOC285548 LOC100507429 PCDHGB5
IDO2 LOC170425 GCNA LOC151760 PLA2G4C MEIOB TMEM156 RPE65 PCDHB18P NKX2-1 HTR7P1 FLJ32255 KRTAP4-8 MYO16 LOC728485 MYBPH SYNE1 ADIPOR2 ZNF470 DNTTIP1 GRIK5 PCDHGA1 SPANXA2-OT1 SFTA1P PLCZ1
PCDHA3 PARD6B FBXL13 CACNA2D4 RIPOR3 CRACR2A LOC100507065 ELK3 LOC400680 BDNF-AS NECAP1 LOC100499194 LOC100129034 ZNF300P1 C2CD5 NKX2-1-AS1 RAD52 PCDHGA10 FERRY3 IRGM CYP2A7 TDRD9 KISS1 LOC100130992 NAGS
KRTAP4-1 PCDHB17P FTCD PCDHGA11 WFDC3 HAPLN4 CATSPERD NRK NEXN-AS1 LOC100507443 KRTAP2-2 GOLGA3 B4GALNT3 ABCC9 PIK3C3 CREBL2 ZNF677 ZNF560

Gene set: IALM LUNG
